Organism: Macaca mulatta
Source: Gene Ontology annotations
Aspect: biological process
Evidence codes: IEA electronic annotation

Genes annotated directly (2):
- MIXL1 (Mix paired-like homeobox): involved in, IEA
- SOX17 (SRY-box transcription factor 17): involved in, IEA

Further genes annotated to more specific terms (37):
- BRD3 (bromodomain containing 3)
- CDC73 (cell division cycle 73)
- COL11A1 (collagen type XI alpha 1 chain)
- COL12A1 (collagen type XII alpha 1 chain)
- COL4A2 (collagen type IV alpha 2 chain)
- COL6A1 (collagen type VI alpha 1 chain)
- COL8A1 (collagen type VIII alpha 1 chain)
- CTR9 (CTR9 homolog, Paf1/RNA polymerase II complex component)
- DUSP1 (dual specificity phosphatase 1)
- DUSP2 (dual specificity phosphatase 2)
- DUSP4 (dual specificity phosphatase 4)
- DUSP5 (dual specificity phosphatase 5)
- EOMES (eomesodermin)
- FN1 (fibronectin 1)
- HMGA2 (high mobility group AT-hook 2)
- INHBA (inhibin subunit beta A)
- ITGA4 (integrin subunit alpha 4)
- ITGA5 (integrin subunit alpha 5)
- ITGA7 (integrin subunit alpha 7)
- ITGAV (integrin subunit alpha V)
- ITGB2 (integrin subunit beta 2)
- ITGB5 (integrin subunit beta 5)
- LAMA3 (laminin subunit alpha 3)
- LAMB1 (laminin subunit beta 1)
- LAMB3 (laminin subunit beta 3)
- LEO1 (RNA polymerase-associated protein LEO1)
- MMP14 (matrix metallopeptidase 14)
- MMP15 (matrix metallopeptidase 15)
- MMP2 (matrix metallopeptidase 2)
- MMP8 (matrix metallopeptidase 8)
- MMP9 (matrix metallopeptidase 9)
- NODAL (nodal growth differentiation factor)
- PAF1 (PAF1 homolog, Paf1/RNA polymerase II complex component)
- RTF1 (RTF1 homolog, Paf1/RNA polymerase II complex component)
- SETD2 (SET domain containing 2, histone lysine methyltransferase)
- VTN (vitronectin)
- ZFP36L1 (ZFP36 ring finger protein like 1)

GO term: endoderm development
The process whose specific outcome is the progression of the endoderm over time, from its formation to the mature structure. The endoderm is the innermost germ layer that develops into the gastrointestinal tract, the lungs and associated tissues.
Identifier: GO:0007492
Parent terms: is a tissue development; is a animal gross anatomical part developmental process
Child terms with annotated genes: endoderm formation (38); mesendoderm development (2)
